adenosine 5'-monophosphoramidase activity
Homo sapiens, Gene Ontology annotations

Catalysis of the reaction: adenosine 5'-monophosphoramidate + H2O = AMP + NH4+. Other substrates include AMP-morpholidate, AMP-N-alanine methyl ester and AMP-alpha-acetyl lysine methyl ester.

Identifier: GO:0043530
Synonyms: adenosine 5' monophosphoramidase activity; adenosine 5'-monophosphoramidate hydrolase activity
Parent terms: is a hydrolase activity, acting on carbon-nitrogen (but not peptide) bonds, in linear amides
Aspect: molecular function
Evidence codes: EXP inferred from experiment; IDA direct assay; IEA electronic annotation; IMP mutant phenotype

Genes annotated directly (4):
- FHIT (fragile histidine triad diadenosine triphosphatase): enables, IDA PMID:18694747; IEA
- HINT1 (histidine triad nucleotide binding protein 1): enables, EXP PMID:15703176; IMP PMID:16835243; IDA PMID:17217311; IMP PMID:17337452; 6 more
- HINT2 (histidine triad nucleotide binding protein 2): enables, IDA PMID:16762638; IDA PMID:31990367; IEA
- HINT3 (histidine triad nucleotide binding protein 3): enables, IDA (has input phosphoramidate) PMID:17870088; IEA
